Disease: Banti's Syndrome
Species: Homo sapiens
Database: Rat Genome Database disease ontology annotations
Identifier: DOID:9003758
Synonyms: Banti's disease; Idiopathic congestive splenomegaly; Idiopathic portal hypertension
Parent terms: is a portal hypertension; is a pancytopenia; is a syndrome; is a liver cirrhosis; is a Splenomegaly
Evidence codes: IAGP association of genotype and phenotype; IEP expression pattern

Genes annotated directly (4):
- ITGB3 (integrin subunit beta 3): IAGP PMID:18685811
- ACE (angiotensin I converting enzyme): IEP PMID:21290180
- SERPINE1 (serpin family E member 1): susceptibility, IAGP PMID:18685811
- MTHFR (methylenetetrahydrofolate reductase): susceptibility, IAGP PMID:18685811
